extracellular matrix disassembly
Gallus gallus, Gene Ontology annotations

A process that results in the breakdown of the extracellular matrix.

Identifier: GO:0022617
Parent terms: is a cellular component disassembly; is a extracellular matrix organization
Aspect: biological process
Evidence codes: IEA electronic annotation

Genes annotated directly: involved in, IEA (9):
- ADAMTS5 (ADAM metallopeptidase with thrombospondin type 1 motif 5)
- KIF9 (kinesin family member 9)
- EXOC8 (exocyst complex component 8)
- ADAMTS15 (ADAM metallopeptidase with thrombospondin type 1 motif, 15)
- MMP9 (matrix metallopeptidase 9)
- LAMC1 (laminin subunit gamma 1)
- MMP2 (matrix metallopeptidase 2)
- MMP13 (matrix metallopeptidase 13)
- SH3PXD2B (SH3 and PX domains 2B)
